OR5AS1 (Homo sapiens): relations recorded in curated interaction databases

OR5AS1 interacts with UBTFL1 (IntAct/BioGRID) [PMID 32296183].